# ionizing

Organism: Homo sapiens
Source: Harmonizome dataset GeneRIF Biological Term Annotations
Set type: biological term
Association: gene-biological term associations from literature-supported statements describing functions of genes
Measurement: association by literature curation

Genes (161):
ABL1, ACIN1, AKT1, ARID1A, ARID1B, ATF2, ATF3, ATM, ATR, BAK1, BAX, BCCIP, BCL2L1, BMF, BMI1, BRCA1, CASP3, CCND1, CCNE1, CD40, CDC25A, CDH1, CDK2, CDKN1A, CDKN2A,
CELF2, CERS2, CERS6, CETN2, CHEK1, CHEK2, CLK2, CLU, COP1, CREB1, CXCL12, DBF4, DCLRE1B, DLL4, EGF, EGFR, EGR1, ELAVL1, ERBB2, ERCC1, ETV6, EXO1, FANCD2, FHIT, FLT3,
FOXM1, GADD45A, GADD45B, GATA3, GJA1, GJB1, GJB2, GSK3B, H2AX, HIF1A, HIPK2, HLA-G, HMGN1, HMGN5, HOXB9, IFI16, IGF1, IGF1R, IGF2, IGF2BP3, IL24, ILK, ITGA2, ITGB1, KAT5,
KCNC4, KIN, MAPK1, MAPK14, MAPK3, MAPK8, MCL1, MCM10, MDM2, MEN1, MIR148B, MIR18A, MIR21, MIR375, MIR503, MIR99B, MIRLET7A1, MIRLET7B, MLH1, MRE11, MSH2, MTA1, MTOR, MTPAP, NBN,
NEDD8, NFATC4, NFKB1, NFKBIA, NOTCH1, NPM1, NTRK3, OGG1, PARP1, PAXIP1, PCNA, PIK3CA, PLK1, PNKP, PNPT1, POU2F1, PPM1D, PPP6C, PRKAA1, PRKAB1, PRKCD, PRKCE, PRKDC, PTEN, PTK2,
PTPN11, PTTG1, RAC1, RAD18, RAD51, RAD9A, RAF1, RECQL4, RELA, RHOA, RNF7, RNF8, RPA2, SEPHS1, SMG1, SNAI1, SOD2, SRC, TDP1, TERT, TGFB1, TLK1, TNFSF10, TP53, TP53BP1,
TRIM13, TRIM29, VEGFA, VRK1, WT1, XPO1, XRCC1, XRCC3, XRCC6, YBX1, YWHAZ
